regulation of protein catabolic process (GO:0042176)
Caenorhabditis elegans, WormEnrichr library Coexpression Predicted GO Biological Process 2018

Set type: genes predicted for the term from their co-expression with genes already linked to it

Genes (167):
unc-51, siah-1, twk-7, rle-1, xrn-1, rabx-5, cpna-1, nhl-2, yap-1, aex-3, tsg-101, rrf-2, plc-1, ccch-1, pod-2, unc-16, trk-1, plx-1, rbc-1, dlk-1, trpp-8, etr-1, catp-7, gon-2, cst-2,
let-765, tax-6, fbxl-1, cpt-1, hlh-11, tat-1, cbp-1, cebp-1, vps-50, pad-1, abts-3, ipla-2, ncr-1, C24A8.6, dhhc-8, gcy-12, clr-1, lat-1, gpb-1, hgap-2, nhr-6, kcc-2, gpcp-1, pdfr-1, mgl-2,
cyld-1, chc-1, lin-45, smg-1, unc-11, zoo-1, egl-44, ntl-4, prk-1, unc-14, unc-33, Y47G6A.5, let-526, epg-5, ego-2, gbf-1, ced-1, sel-8, nog-1, piki-1, unc-73, lin-14, C18B12.4, npr-28, unc-13,
glo-4, magi-1, egl-4, grk-2, dyn-1, tpa-1, hecd-1, hpo-11, wnk-1, unc-116, frm-4, olrn-1, egl-8, pde-2, pezo-1, klf-1, sec-16A.1, mnk-1, daf-2, hif-1, dkf-2, sax-7, tank-1, skn-1, daf-4,
nhx-4, daf-8, unc-53, ssl-1, tbc-14, gei-17, sel-2, par-1, pitr-1, swt-1, unc-2, sea-2, sma-10, mlk-1, ckr-2, nxf-1, scrm-1, daf-5, D2030.2, eel-1, mca-3, lip-1, ama-1, lfe-2, ubc-8,
tub-2, sma-9, pde-3, spl-3, fzr-1, lin-59, gck-4, ppk-3, vhp-1, clp-4, F54D1.6, nipi-3, cdk-12, cyp-33C7, atx-2, abt-2, tftc-1, C18B2.4, camt-1, unc-44, gid-2, syx-2, gap-3, jac-1, pcf-11,
eat-6, pkc-1, zfh-2, bar-1, hda-4, pry-1, kin-4, tom-1, pde-4, zfp-1, vab-1, ptp-3, let-23, myrf-2, egl-10, rpm-1, unc-34
